# GOBP_REGULATION_OF_CENTROSOME_CYCLE

Organism: Homo sapiens
Source: MSigDB 2026.2.Hs, GO biological process

regulation of centrosome cycle

Members (59):
- FBXL13 (F-box and leucine rich repeat protein 13)
- CDK5RAP2 (CDK5 regulatory subunit associated protein 2)
- ALMS1 (ALMS1 centrosome and basal body associated protein)
- GEN1 (GEN1 structure-specific endonuclease)
- CEP120 (centrosomal protein 120)
- CDK11A (cyclin dependent kinase 11A)
- CHORDC1 (cysteine and histidine rich domain containing 1)
- CEP76 (centrosomal protein 76)
- WDR62 (WD repeat domain 62)
- CCNL1 (cyclin L1)
- BRCA1 (BRCA1 DNA repair associated)
- XRCC3 (X-ray repair cross complementing 3)
- NPM1 (nucleophosmin 1)
- CHMP2B (charged multivesicular body protein 2B)
- CEP295 (centrosomal protein 295)
- SASS6 (SAS-6 centriolar assembly protein)
- CHMP4C (charged multivesicular body protein 4C)
- CCDC15 (coiled-coil domain containing 15)
- SIRT1 (sirtuin 1)
- CHMP5 (charged multivesicular body protein 5)
- CHMP1B (charged multivesicular body protein 1B)
- CHMP2A (charged multivesicular body protein 2A)
- POC1B (POC1 centriolar protein B)
- PDCD6IP (programmed cell death 6 interacting protein)
- VPS4B (vacuolar protein sorting 4 homolog B)
- PLK4 (polo like kinase 4)
- SKP1 (S-phase kinase associated protein 1)
- ROCK2 (Rho associated coiled-coil containing protein kinase 2)
- RBX1 (ring-box 1)
- STIL (STIL centriolar assembly protein)
- NAT10 (N-acetyltransferase 10)
- NUP62 (nucleoporin 62)
- ATF5 (activating transcription factor 5)
- CEP131 (centrosomal protein 131)
- RBM14 (RNA binding motif protein 14)
- CUL1 (cullin 1)
- SAXO6 (stabilizer of axonemal microtubules 6)
- PLK2 (polo like kinase 2)
- TMEM67 (transmembrane protein 67)
- CDK11B (cyclin dependent kinase 11B)
- SPICE1 (spindle and centriole associated protein 1)
- PPP1R35 (protein phosphatase 1 regulatory subunit 35)
- KAT2B (lysine acetyltransferase 2B)
- CPAP (centrosome assembly and centriole elongation protein)
- MARK4 (microtubule affinity regulating kinase 4)
- CCNF (cyclin F)
- C10orf90 (chromosome 10 open reading frame 90)
- CHMP1A (charged multivesicular body protein 1A)
- PKHD1 (PKHD1 ciliary IPT domain containing fibrocystin/polyductin)
- KAT2A (lysine acetyltransferase 2A)
- CHMP3 (charged multivesicular body protein 3)
- TRIM37 (tripartite motif containing 37)
- RAB6C (RAB6C, member RAS oncogene family)
- CCNL2 (cyclin L2)
- AURKA (aurora kinase A)
- CEP295NL (CEP295 N-terminal like)
- CENATAC (centrosomal AT-AC splicing factor)
- FBXW5 (F-box and WD repeat domain containing 5)
- CHMP4B (charged multivesicular body protein 4B)

Exact source: GO:0046605
